Relations of Homo sapiens PDGFC in curated interaction databases, through Pathway Commons

PDGFC interacts with ADAMTS13 (BioGRID) [PMID 33961781]; ATF2 (BIND) [PMID 15546613]; BAG3 (BioGRID) [PMID 23824909]; CHUK (BIND) [PMID 15494311]; CREB3 (IntAct/BioGRID) [PMID 26186194, 28514442, 33961781]; E2F1 (BIND) [PMID 11799067]; E2F4 (BIND) [PMID 10766737, 11799067, 15525513, 15782160]; EEA1 (IntAct/BioGRID) [PMID 29568061]; EP300 (BIND) [PMID 15315758, 15494311]; H3-3A (BIND) [PMID 15616580]; H3-3B (BIND) [PMID 15616580]; H3-4 (BIND) [PMID 15494311]; H4C1 (BIND) [PMID 15616580]; H4C11 (BIND) [PMID 15616580]; H4C12 (BIND) [PMID 15616580]; H4C13 (BIND) [PMID 15616580]; H4C14 (BIND) [PMID 15616580]; H4C15 (BIND) [PMID 15616580]; H4C16 (BIND) [PMID 15616580]; H4C2 (BIND) [PMID 15616580]; H4C3 (BIND) [PMID 15616580]; H4C4 (BIND) [PMID 15616580]; H4C5 (BIND) [PMID 15616580]; H4C6 (BIND) [PMID 15616580]; H4C8 (BIND) [PMID 15616580].
PDGFC interacts with H4C9 (BIND) [PMID 15616580]; HDAC3 (BIND) [PMID 15494311]; IKBKB (BIND) [PMID 15494311]; IRF3 (BIND) [PMID 15315758, 15502848]; JUN (BIND) [PMID 15546613]; L3MBTL4 (IntAct/BioGRID) [PMID 27705803]; MBD1 (BIND) [PMID 14633992]; MBD2 (BIND) [PMID 14633992]; MECP2 (BIND) [PMID 14633992]; NCOR2 (BIND) [PMID 15494311]; NFKB1 (BIND) [PMID 15494311]; PDGFRA (IntAct/DIP/BioGRID) [PMID 10806482, 11297552, 20534510, 35384245]; PDGFRB (IntAct/DIP) [PMID 11297552]; PLAT (BioGRID) [PMID 22035541]; PLAU (BioGRID) [PMID 22035541]; POLR2A (BIND) [PMID 15494311]; RBL2 (BIND) [PMID 10766737, 15525513]; RELA (BIND) [PMID 15315758, 15494311]; RLN1 (BioGRID) [PMID 33961781]; SCGB2A1 (BioGRID) [PMID 33961781]; ST14 (BioGRID) [PMID 22035541].
PDGFC is in a complex with PDGFRA (IntAct) [PMID 14681455, 15207811]; PDGFRB (IntAct) [PMID 14681455, 15207811].